establishment of cell polarity (GO:0030010)
Mus musculus, miEAA, GO Annotations indirect mature

microRNAs (72):
mmu-let-7b-5p mmu-miR-10a-5p mmu-miR-10b-5p mmu-miR-1192 mmu-miR-129-5p mmu-miR-133a-3p mmu-miR-136-5p mmu-miR-149-5p mmu-miR-155-5p mmu-miR-15a-5p mmu-miR-17-5p mmu-miR-181a-5p mmu-miR-1953 mmu-miR-1a-3p mmu-miR-200b-3p mmu-miR-200c-3p mmu-miR-204-5p mmu-miR-205-5p mmu-miR-211-5p mmu-miR-219a-5p mmu-miR-223-3p mmu-miR-26a-5p mmu-miR-27a-3p mmu-miR-296-3p mmu-miR-298-5p
mmu-miR-3057-3p mmu-miR-3082-5p mmu-miR-3090-3p mmu-miR-30e-5p mmu-miR-3100-5p mmu-miR-324-3p mmu-miR-329-3p mmu-miR-340-5p mmu-miR-344-3p mmu-miR-34b-5p mmu-miR-362-3p mmu-miR-362-5p mmu-miR-369-3p mmu-miR-374b-5p mmu-miR-377-3p mmu-miR-384-3p mmu-miR-425-5p mmu-miR-429-3p mmu-miR-448-3p mmu-miR-450b-3p mmu-miR-466d-5p mmu-miR-466f-3p mmu-miR-466i-5p mmu-miR-466k mmu-miR-466l-5p
mmu-miR-466m-3p mmu-miR-466o-3p mmu-miR-466q mmu-miR-467f mmu-miR-495-3p mmu-miR-511-3p mmu-miR-5113 mmu-miR-539-5p mmu-miR-541-5p mmu-miR-669c-3p mmu-miR-669f-3p mmu-miR-669h-3p mmu-miR-669i mmu-miR-669j mmu-miR-669k-3p mmu-miR-675-3p mmu-miR-677-5p mmu-miR-686 mmu-miR-709 mmu-miR-758-3p mmu-miR-7b-5p mmu-miR-9-5p
